# hydrolase activity, acting on glycosyl bonds

Organism: Rattus norvegicus
Source: Gene Ontology annotations
Aspect: molecular function
Evidence codes: IBA biological aspect of ancestor; IEA electronic annotation; IMP mutant phenotype; ISO sequence orthology; ISS sequence or structural similarity; TAS traceable author statement

Catalysis of the hydrolysis of any glycosyl bond.

Genes annotated directly (8):
- Art2b (ADP-ribosyltransferase 2b): enables, ISS
- Cd38 (CD38 molecule): enables, ISO
- Cln5 (CLN5 lysosomal BMP synthase): enables, IBA
- Ctbs (chitobiase): enables, TAS PMID:1527079; IEA; ISO
- Lyz2 (lysozyme 2): enables, IMP PMID:2840982
- Macrod1 (mono-ADP ribosylhydrolase 1): enables, ISS; ISO
- Macrod2 (mono-ADP ribosylhydrolase 2): enables, IEA; ISO
- Neil1 (nei-like DNA glycosylase 1): enables, IEA; ISO

Genes annotated directly: enables, IEA (9):
Neil2, Manea, Maneal, Hpse2, Hpse, Mutyh, Lyc2, Lyzl6, Lyzl1

Further genes annotated to more specific terms (107):
- Abhd10 (abhydrolase domain containing 10, depalmitoylase)
- Adprh (ADP-ribosylarginine hydrolase)
- Adprhl1 (ADP-ribosylhydrolase like 1)
- Adprs (ADP-ribosylserine hydrolase)
- Agl (amylo-alpha-1,6-glucosidase and 4-alpha-glucanotransferase)
- Amy1 (amylase alpha 1)
- Amy2a3 (amylase 2a3)
- Art5 (ADP-ribosyltransferase 5)
- Bin2a (beta-galactosidase-like protein)
- Bst1 (bone marrow stromal cell antigen 1)
- Cemip (cell migration inducing hyaluronidase 1)
- Cemip2 (cell migration inducing hyaluronidase 2)
- Chia (chitinase, acidic)
- Chit1 (chitinase 1)
- Dctd (dCMP deaminase)
- Dnph1 (2'-deoxynucleoside 5'-phosphate N-hydrolase 1)
- Edem1 (ER degradation enhancing alpha-mannosidase like protein 1)
- Edem2 (ER degradation enhancing alpha-mannosidase like protein 2)
- Edem3 (ER degradation enhancing alpha-mannosidase like protein 3)
- Engase (endo-beta-N-acetylglucosaminidase)
- Fuca1 (alpha-L-fucosidase 1)
- Fuca2 (alpha-L-fucosidase 2)
- Gaa (alpha glucosidase)
- Galc (galactosylceramidase)
- Ganab (glucosidase II alpha subunit)
- Ganc (glucosidase, alpha; neutral C)
- Gba1 (glucosylceramidase beta 1)
- Gba2 (glucosylceramidase beta 2)
- Gba3 (glucosylceramidase beta 3)
- Gbe1 (1,4-alpha-glucan branching enzyme 1)
- Gla (galactosidase, alpha)
- Glb1 (galactosidase, beta 1)
- Glb1l (galactosidase, beta 1-like)
- Glb1l2 (galactosidase, beta 1-like 2)
- Glb1l3 (galactosidase, beta 1-like 3)
- Gm2a (ganglioside GM2 activator)
- Gne (glucosamine (UDP-N-acetyl)-2-epimerase/N-acetylmannosamine kinase)
- Gusb (glucuronidase, beta)
- Hexa (hexosaminidase subunit alpha)
- Hexb (hexosaminidase subunit beta)
- Hexd (hexosaminidase D)
- Hyal1 (hyaluronidase 1)
- Hyal2 (hyaluronidase 2)
- Hyal3 (hyaluronidase 3)
- Hyal4 (hyaluronidase 4)
- Hyal5 (hyaluronoglucosaminidase 5)
- Hyal6 (hyaluronoglucosaminidase 6)
- Idua (alpha-L-iduronidase)
- Il1r1 (interleukin 1 receptor type 1)
- Il1rap (interleukin 1 receptor accessory protein)
- Il1rapl1 (interleukin 1 receptor accessory protein-like 1)
- Il1rl1 (interleukin 1 receptor-like 1)
- Il1rl2 (interleukin 1 receptor-like 2)
- Kl (Klotho)
- Klb (klotho beta)
- Lalba (lactalbumin, alpha)
- Lct (lactase)
- Lctl (lactase-like)
- LOC103689940 (pancreatic alpha-amylase-like)
- LOC120100609 (pancreatic alpha-amylase-like)
- LOC120100610 (pancreatic alpha-amylase-like)
- Lyg1 (lysozyme G1)
- Lyg2 (lysozyme G2)
- Man1a1 (mannosidase, alpha, class 1A, member 1)
- Man1a2 (mannosidase, alpha, class 1A, member 2)
- Man1b1 (mannosidase, alpha, class 1B, member 1)
- Man1c1 (mannosidase, alpha, class 1C, member 1)
- Man2a1 (mannosidase, alpha, class 2A, member 1)
- Man2a2 (mannosidase, alpha, class 2A, member 2)
- Man2b1 (mannosidase, alpha, class 2B, member 1)
- Man2b2 (mannosidase, alpha, class 2B, member 2)
- Man2c1 (mannosidase, alpha, class 2C, member 1)
- Manba (mannosidase beta)
- Mbd4 (methyl-CpG binding domain 4 DNA glycosylase)
- Mgam (maltase-glucoamylase)
- Mgam2 (maltase-glucoamylase 2)
- Mogs (mannosyl-oligosaccharide glucosidase)
- Mpg (N-methylpurine-DNA glycosylase)
- Myorg (myogenesis regulating glycosidase)
- Naga (alpha-N-acetylgalactosaminidase)
- Naglu (N-acetyl-alpha-glucosaminidase)
- Neil3 (nei-like DNA glycosylase 3)
- Neu1 (neuraminidase 1)
- Neu2 (neuraminidase 2)
- Neu3 (neuraminidase 3)
- Neu4 (neuraminidase 4)
- Nthl1 (nth-like DNA glycosylase 1)
- Oard1 (O-acyl-ADP-ribose deacylase 1)
- Oga (O-GlcNAcase)
- Ogg1 (8-oxoguanine DNA glycosylase)
- Otog (otogelin)
- Otogl (otogelin-like)
- Parg (poly (ADP-ribose) glycohydrolase)
- Pcna (proliferating cell nuclear antigen)
- Pgghg (protein-glucosylgalactosylhydroxylysine glucosidase)
- Qng1 (Q-nucleotide N-glycosylase 1)
- RGD1306474 (similar to RIKEN cDNA 9530003J23)
- Sarm1 (sterile alpha and TIR motif containing 1)
- Si (sucrase-isomaltase)
- Siral1 (SIR2 antiphage like 1)
- Smug1 (single-strand-selective monofunctional uracil-DNA glycosylase 1)
- Spaca5 (sperm acrosome associated 5)
- Spam1 (sperm adhesion molecule 1)
- Tdg (thymine-DNA glycosylase)
- Treh (trehalase)
- Ugt1a6a (UDP glucuronosyltransferase family 1 member A6a)
- Ung (uracil-DNA glycosylase)

Identifier: GO:0016798
Synonyms: glycosidase activity
Parent terms: is a hydrolase activity
Child terms with annotated genes: hydrolase activity, hydrolyzing O-glycosyl compounds (91); hydrolase activity, hydrolyzing N-glycosyl compounds (34)
